regulation of fatty acid metabolic process
Bos taurus, Gene Ontology annotations

Any process that modulates the frequency, rate or extent of the chemical reactions and pathways involving fatty acids.

Identifier: GO:0019217
Synonyms: regulation of fatty acid metabolism
Parent terms: is a regulation of ketone metabolic process; is a regulation of lipid metabolic process; is a regulation of small molecule metabolic process
Regulates: regulates fatty acid metabolic process
Child terms with annotated genes: regulation of fatty acid biosynthetic process (29); negative regulation of fatty acid metabolic process (16); positive regulation of fatty acid metabolic process (25); regulation of fatty acid oxidation (17); regulation of acyl-CoA biosynthetic process (6)
Aspect: biological process
Evidence codes: IEA electronic annotation

Genes annotated directly (1):
- PRKAG2 (protein kinase AMP-activated non-catalytic subunit gamma 2): involved in, IEA

Further genes annotated to more specific terms (52):
ABCB11 ABCD2 ACADVL ADIPOQ AKT1 ANGPTL4 APOA4 APOA5 APOC2 APPL2 BCKDK BRCA1 CD74 EIF6 ERLIN1 ERLIN2 ETFBKMT FABP5 GDF15 GH1 GIP IL1B IRS1 IRS2 KAT2B
KIF12 KLHL25 LEP LONP2 LPGAT1 MAPK1 MLXIPL MLYCD MTLN NCOR1 NME1 PDK1 PDK2 PGK1 PLA2G3 PLIN5 PPARG PRL PTGS2 SIRT1 SIRT2 SIRT4 SLC45A3 TRIB3 TWIST1
TYSND1 UBR4
